Organism: Saccharomyces cerevisiae S288C
Source: Saccharomyces Genome Database phenotype annotations

Genes whose perturbation gives this phenotype (7):
- BNA6 (nicotinate-nucleotide diphosphorylase (carboxylating)): null, classical genetics PMID:17110466
- CDC13 (telomere-binding protein CDC13): reduction of function, classical genetics PMID:8824190
- EST2 (telomerase reverse transcriptase): conditional, classical genetics, elevated temperature (35°C) PMID:12529422; conditional, classical genetics, elevated temperature (35°C), severe growth defect PMID:12529422; conditional, classical genetics, elevated temperature (35°C), intermediate growth defect PMID:12529422
- NPT1 (nicotinate phosphoribosyltransferase): null, classical genetics PMID:17110466; null, classical genetics PMID:17482543
- PHB1 (prohibitin subunit PHB1): null, classical genetics PMID:12882345
- PHB2 (prohibitin subunit PHB2): null, classical genetics PMID:12882345
- TLC1 (ncRNA): null, classical genetics PMID:8824190

Phenotype: lifespan: decreased
The duration of the life of an individual organism.
